Organism: Homo sapiens
Source: Gene Ontology annotations
Aspect: molecular function
Evidence codes: IEA electronic annotation

Genes annotated directly (1):
- TRPV4 (transient receptor potential cation channel subfamily V member 4): enables, IEA

Further genes annotated to more specific terms (6):
- PKD2L1 (polycystin 2 like 1, transient receptor potential cation channel)
- SCN7A (sodium voltage-gated channel alpha subunit 7)
- TMEM63A (transmembrane protein 63A)
- TMEM63B (transmembrane protein 63B)
- TMEM63C (transmembrane protein 63C)
- TRPA1 (transient receptor potential cation channel subfamily A member 1)

GO term: osmosensor activity
Sensing extracellular osmolarity to initiate a change in cell activity, and spanning the membrane of the cell.
Identifier: GO:0005034
Parent terms: is a transmembrane signaling receptor activity; is a molecular sensor activity
Child terms with annotated genes: osmolarity-sensing monoatomic cation channel activity (6)
